# TMEM87B

Organism: Homo sapiens
Source: miEAA, NPInter mature

microRNAs (24):
- hsa-miR-181b-5p
- hsa-miR-548p
- hsa-miR-23b-3p
- hsa-miR-641
- hsa-miR-23c
- hsa-miR-181a-3p
- hsa-miR-16-1-3p
- hsa-miR-543
- hsa-miR-497-3p
- hsa-miR-335-3p
- hsa-miR-15b-3p
- hsa-miR-15a-3p
- hsa-miR-181c-3p
- hsa-miR-4262
- hsa-miR-23a-3p
- hsa-miR-181d-5p
- hsa-miR-9-3p
- hsa-miR-424-3p
- hsa-miR-154-3p
- hsa-miR-545-3p
- hsa-miR-30e-3p
- hsa-miR-195-3p
- hsa-miR-487a-3p
- hsa-miR-130a-3p
